Effector CD4+ T cells, Immune_plus
Homo sapiens, ScType database

Tissue: Immune_plus

Expressed markers (29):
CCR6, CCR7, CD2, CD247, CD25, CD27, CD3D, CD3E, CD3G, CD4, CD45RA, CD52, CD6, CTLA4, DAPL1, FOXP3, GZMB, IL2RA, IL7R, ITGAM, LCK, LTB, PTPRC, SELL, SHISA5,
THY1, TNFRSF8, TRAC, TRBC2

Markers expected to be absent (2):
CCR7, SELL
